GO term: zinc ion transmembrane transporter activity
Species: Homo sapiens
Database: Gene Ontology annotations
Description: Enables the transfer of zinc (Zn) ions from one side of a membrane to the other.
Identifier: GO:0005385
Parent terms: is a transition metal ion transmembrane transporter activity
Child terms with annotated genes: zinc efflux transmembrane transporter activity (2); zinc:bicarbonate symporter activity (1); zinc:proton antiporter activity (6)
Aspect: molecular function
Evidence codes: IBA biological aspect of ancestor; IC inferred by curator; IDA direct assay; IEA electronic annotation; IMP mutant phenotype; ISS sequence or structural similarity; NAS non-traceable author statement; TAS traceable author statement

Genes annotated directly (26):
- SLC11A2 (solute carrier family 11 member 2): enables, IDA PMID:17109629
- SLC30A1 (solute carrier family 30 member 1): enables, TAS; ISS; IBA; IEA
- SLC30A10 (solute carrier family 30 member 10): enables, IDA PMID:22427991; IDA PMID:26728129; IBA
- SLC30A2 (solute carrier family 30 member 2): enables, IDA (part of zinc ion import into lysosome) PMID:17349999; IBA; IEA
- SLC30A3 (solute carrier family 30 member 3): enables, IDA (part of zinc ion import into lysosome) PMID:17349999; IDA PMID:19521526; IDA PMID:26647834; IBA; 1 more
- SLC30A4 (solute carrier family 30 member 4): enables, IDA (part of zinc ion import into lysosome) PMID:17349999; IDA PMID:19521526; IBA; IEA
- SLC30A5 (solute carrier family 30 member 5): enables, IDA PMID:10330022; IDA PMID:11904301; IDA (occurs in Golgi membrane) PMID:11904301; IDA PMID:11937503; 7 more
- SLC30A6 (solute carrier family 30 member 6): enables, IDA PMID:15994300; IEA
- SLC30A7 (solute carrier family 30 member 7): enables, IDA PMID:15525635; IDA PMID:15994300; IEA; IBA
- SLC30A8 (solute carrier family 30 member 8): enables, IDA PMID:15331542; TAS; IBA; IEA
- SLC30A9 (solute carrier family 30 member 9): enables, IDA (occurs in mitochondrial membrane) PMID:34716203; IEA
- SLC39A1 (solute carrier family 39 member 1): enables, IDA PMID:11301334; TAS; IBA; IEA
- SLC39A10 (solute carrier family 39 member 10): enables, IDA PMID:27274087; IDA PMID:30520657; IBA; IEA
- SLC39A11 (solute carrier family 39 member 11): enables, ISS; IBA; IEA
- SLC39A12 (solute carrier family 39 member 12): enables, ISS; IBA
- SLC39A13 (solute carrier family 39 member 13): enables, IC PMID:18985159; IDA PMID:21917916; IMP PMID:23213233; IBA
- SLC39A14 (solute carrier family 39 member 14): enables, IDA PMID:15642354; IDA PMID:21917916; TAS; IBA; 1 more
- SLC39A2 (solute carrier family 39 member 2): enables, TAS PMID:10681536; IMP PMID:20148757; IDA PMID:29791142; TAS; 2 more
- SLC39A3 (solute carrier family 39 member 3): enables, TAS; ISS; IBA; IEA
- SLC39A4 (solute carrier family 39 member 4): enables, IDA PMID:22242765; IDA PMID:31164399; TAS; IBA; 1 more
- SLC39A5 (solute carrier family 39 member 5): enables, ISS; IBA; IEA
- SLC39A6 (solute carrier family 39 member 6): enables, IDA PMID:15642354; IDA PMID:18272141; IDA PMID:21422171; IMP PMID:30552163; 3 more
- SLC39A7 (solute carrier family 39 member 7): enables, IDA PMID:14525538; IMP PMID:30718914; TAS; IBA; 1 more
- SLC39A8 (solute carrier family 39 member 8): enables, TAS; IBA
- SLC39A9 (solute carrier family 39 member 9): enables, IMP PMID:25014355; IDA PMID:28219737
- TRPM7 (transient receptor potential cation channel subfamily M member 7): enables, IEA

Shown not to apply (2):
- SLC11A2 : enables, IDA PMID:17109629
- SLC30A10 : enables, IDA PMID:30755481

Complexes and other annotated entities (15):
- ZNT1 proton-coupled zinc antiporter homodimer: enables, IDA PMID:25657003
- ZNT1-ZNT2 proton-coupled zinc antiporter complex: enables, IDA PMID:25657003
- ZNT1-ZNT3 proton-coupled zinc antiporter complex: enables, NAS PMID:25657003
- ZNT1-ZNT4 proton-coupled zinc antiporter complex: enables, IDA PMID:25657003
- ZNT2 proton-coupled zinc antiporter homodimer: enables, IDA PMID:21289295
- ZNT2-ZNT10 proton-coupled zinc antiporter complex: enables, NAS PMID:26728129
- ZNT2-ZNT3 proton-coupled zinc antiporter complex: enables, IDA PMID:25657003
- ZNT2-ZNT4 proton-coupled zinc antiporter complex: enables, IDA PMID:25657003
- ZNT3 proton-coupled zinc antiporter homodimer: enables, IDA PMID:19521526
- ZNT3-ZNT10 proton-coupled zinc antiporter complex: enables, IDA PMID:26728129
- ZNT4 proton-coupled zinc antiporter homodimer: enables, IDA PMID:23368743
- ZNT4-ZNT10 proton-coupled zinc antiporter complex: enables, NAS PMID:26728129
- ZNT5-ZNT6 proton-coupled zinc antiporter complex: enables, IDA PMID:19759014
- ZNT7 proton-coupled zinc antiporter complex: enables, NAS PMID:37553324
- ZNT8 proton-coupled zinc antiporter homodimer: enables, IDA PMID:32723473

Further genes annotated to more specific terms (1):
SLC11A1
